Organism: Mus musculus
Source: miEAA, miRWalk GO mature

microRNAs (2):
mmu-miR-124-3p, mmu-miR-501-3p

microRNA set: GO0050667 homocysteine metabolic process
